# photosynthesis, light harvesting

Organism: Arabidopsis thaliana
Source: Gene Ontology annotations
Aspect: biological process
Evidence codes: IEA electronic annotation; ISS sequence or structural similarity

Absorption and transfer of the energy absorbed from light photons between photosystem reaction centers.

Genes annotated directly (1):
- SEP2: acts upstream of or within, ISS PMID:10725357

Genes annotated directly: involved in, IEA (22):
LHCB2.1 LHCB4.2 CAB1 LHCA1 LHCA3 LHCB2.3 LHB1B1 Lhca6 CAB3 LHCB3 LHCB4.3 LHCA4 LHCA2 LHCB4.1 LHCB2.2 LHCB6 CAB2 LHB1B2 LHCB5 AT1G76570 Lhca5 AT5G28450

Further genes annotated to more specific terms (16):
- DEG8 (Trypsin family protein with PDZ domain-containing protein)
- DEG1 (DegP protease 1)
- DEG2 (DEGP protease 2)
- LQY1 (DnaJ/Hsp40 cysteine-rich domain superfamily protein)
- VAR2 (FtsH extracellular protease family)
- ZKT (protein containing PDZ domain, a K-box domain, and a TPR region)
- AT1G54500 (Rubredoxin-like superfamily protein)
- AT4G02530 (chloroplast thylakoid lumen protein)
- TLP18.3 (thylakoid lumen 18.3 kDa protein)
- APE1 (acclimation of photosynthesis to environment)
- TAAC (thylakoid ATP/ADP carrier)
- DEG5 (DEGP protease 5)
- PSAO (photosystem I subunit O)
- FTSH1 (FTSH protease 1)
- LPA19 (photosystem II 11 kDa protein-like protein)
- PSB27 (photosystem II family protein)

Identifier: GO:0009765
Parent terms: is a generation of precursor metabolites and energy; part of photosynthesis, light reaction
Child terms with annotated genes: photosynthesis, light harvesting in photosystem I (20); photosynthesis, light harvesting in photosystem II (4); photosystem II repair (15)
